Chagas disease
Rattus norvegicus, Alliance of Genome Resources disease annotations

A trypanosomiasis that is a tropical parasitic disease caused by the flagellate protozoan Trypanosoma cruzi, which is transmitted to humans and other mammals by an insect vector, the blood-sucking assassin bugs of the subfamily Triatominae (family Reduviidae), most commonly species belonging to the Triatoma, Rhodnius, and Panstrongylus genera. The symptoms include fever, fatigue, body aches, headache, rash, loss of appetite, diarrhea, vomiting, swelling of the eyelids and myocarditis.

Identifier: DOID:12140
Synonyms: American trypanosomiasis; Chagas' disease with digestive system involvement; Chagas' disease with nervous system involvement; Chagas' disease with other organ involvement; South American trypanosomiasis
Parent terms: is a trypanosomiasis
Evidence codes: IDA direct assay; IEA electronic annotation; IEP expression pattern; IMP mutant phenotype

Associated genes (12):
- Ccl2 (C-C motif chemokine ligand 2): marker, IEP PMID:16844401
- Ccl3 (C-C motif chemokine ligand 3): marker, IEP PMID:16844401
- Ccl5 (C-C motif chemokine ligand 5): implicated, IMP PMID:20452453
- Chrm2 (cholinergic receptor, muscarinic 2): implicated via orthology, IEA based on CHRM2 (Hsa)
- F2 (coagulation factor II, thrombin): marker via orthology, IEA based on F2 (Hsa)
- Hspa4 (heat shock protein family A (Hsp70) member 4): implicated via orthology, IEA based on HSPA4 (Hsa)
- Ifng (interferon gamma): implicated, IDA PMID:10684988
- Prg2 (proteoglycan 2, pro eosinophil major basic protein): marker via orthology, IEA based on PRG2 (Hsa)
- RT1-Db1 (RT1 class II, locus Db1): implicated via orthology, IEA based on HLA-DRB1 (Hsa)
- RT1-Db2 (RT1 class II, locus Db2): implicated via orthology, IEA based on HLA-DRB1 (Hsa)
- Soat1 (sterol O-acyltransferase 1): implicated via orthology, IEA based on SOAT1 (Hsa)
- Vim (vimentin): marker via orthology, IEA based on VIM (Hsa) | marker, IEP PMID:22199233
